Organism: Homo sapiens
Source: Human Reference Atlas ASCT+B tables
Organ: allen brain
References: Siletti, Kimberly et al. 2022. "Transcriptomic diversity of cell types across the adult human brain." bioRxiv. https://doi.org/10.1101/2022.10.12.511898; https://doi.org/10.1101/2022.10.12.511898

Gene markers (3):
- ADAMTS20 (ADAM metallopeptidase with thrombospondin type 1 motif 20)
- EYA4 (EYA transcriptional coactivator and phosphatase 4)
- MYH11 (myosin heavy chain 11)

Cell type: CGE_287, allen brain
Located in: brain
